microRNA set: NONHSAG008624
Species: Homo sapiens
Database: miEAA, NPInter precursor

microRNAs (1):
- hsa-mir-206
